Organism: Macaca mulatta
Source: Gene Ontology annotations
Aspect: biological process
Evidence codes: IEA electronic annotation

Genes annotated directly (3):
- TREM2 (triggering receptor expressed on myeloid cells 2): involved in, IEA
- PCP4 (Purkinje cell protein 4): involved in, IEA
- HTT (huntingtin): involved in, IEA

GO term: positive regulation of CAMKK-AMPK signaling cascade
Any process that activates or increases the frequency, rate or extent of CAMKK-AMPK signaling cascade.
Identifier: GO:1905291
Synonyms: up regulation of CAMKK-AMPK signaling cascade; up-regulation of CAMKK-AMPK signaling cascade; upregulation of CAMKK-AMPK signaling cascade
Parent terms: is a positive regulation of calcium-mediated signaling; is a regulation of CAMKK-AMPK signaling cascade
Regulates: positively regulates CAMKK-AMPK signaling cascade
